# Anxiety state

Organism: Homo sapiens
Source: Enrichr library DisGeNET
Set type: genes associated with a disease
Resource: https://www.disgenet.org

Genes (16):
IL1A, OXT, GDE1, MT-ND6, WNT4, COMT, PON1, BDNF, EDNRA, IL1R2, ACHE, MT-CO2, NFKB2, TNF, GTF2I, MT-ND2
